# NKX2-6 (NK2 homeobox 6)

Organism: Homo sapiens
Source: ChEA3 tissue library, endocrine glands
Content: genes co-expressed with the factor in samples of this tissue

Co-expressed genes (300):
RP11-598D12.2 IRX1P1 RP11-973N13.5 RP11-147B8.1 RP11-158D2.1 RP11-288D15.1 RP11-167P22.5 GARIN3 RP11-591L14.2 SLC16A14P1 RP3-366N23.4 RP11-45J1.1 OR52J3 CNGA2 SLC25A15P2 RP1-53C18.3 RP11-390C19.1 TSPY7P RPL31P54 RP11-699A7.1 REREP1Y OR8J3 CDY1 RP11-603B13.1 RP11-572C15.3
OR5M12P REXO1L3P OR8U1 AC090625.1 SNX18P27 RP11-374M1.7 RP1-203C2.4 MTHFD2P3 CTD-2206N4.5 RP11-1033H12.3 OR4C2P KRT8P27 CLDN25 LL22NC03-30E12.13 RP11-857B24.3 OR6C65 RP11-642E20.2 RP11-227H4.1 ABHD17AP8 RP11-12D5.4 AC110754.3 RP1-188K17.2 GH2 FAM166AP9 RP11-419N10.6
ABC9-43961700F1.1 CTB-147N14.7 FXYD6P3 OPN1MW2 OR6C64P RP11-143E21.1 RP11-432M8.15 RP11-646E18.3 TPRX1P1 ARL2BPP6 FAM197Y1P RP11-304C16.2 ANKRD36P1 OR4A3P RP3-393B19.1 RP4-639J15.2 MTND1P31 OR5M9 RP11-169E6.3 RP11-493E3.2 IQCF6 DUTP5 AC104698.2 IGLVIV-66-1 RABEPKP1
SLC4A1APP2 KRT16P5 RP11-746P2.5 UBTFL7 H2BW1 OR4C3 OR6C71P RP4-560B9.5 RP11-32B5.5 VN1R68P RP11-60E8.3 RP11-118N24.2 RP11-51I5.1 RP11-113D6.9 MTCO1P49 RP11-347C12.9 OR4D2 RBM22P1 RP11-62C3.10 BRD9P1 RP3-450M14.1 AK6P1 OR51A6P RP11-274E7.1 ZDHHC20P3
XXBAC-BPG637J10.3 RP11-474C8.3 SIGLEC21P RP11-361A23.2 AC005229.5 OR6C70 ARL2BPP10 RARRES2P9 RP11-476B13.2 RP11-497J7.1 RP11-768G3.1 OR4A17P RP11-307O1.1 RP11-134G8.2 RP11-313I2.6 AP006288.1 OR4C48P MEP1AP4 TAAR5 RP11-90K18.1 RP11-101E19.7 AC062016.3 RBMY1D SCGB1D4 OR5D15P
RP11-846F4.11 RP11-292K15.2 OR4K17 TAAR2 AC006326.3 TRIM64C RP3-406C18.1 KLF3P2 OR2E1P MTND4P20 RP11-684B2.5 HMGN2P22 TEKTL1 OR51A4 TRAV9-1 OR10AF1P LL22NC03-30E12.11 IGKV2D-14 RP11-321L2.3 HLFP1 LYZL4 RP11-126O22.3 AC010975.2 MTCL1P1 RP4-666O22.3
RPS7P2 RP4-576H24.5 RP11-10F11.3 ELOCP30 IFNA14 RP11-241I20.4 OPN1LW RP11-583F24.3 KRTAP1-1 GS1-466O4.3 OR51A7 CTC-394G3.1 CTB-31C7.3 SFTPA3P AC114814.2 CNN2P11 HAUS8P1 OR7G15P OR8K4P RP11-1360M22.10 RP11-162D9.1 RP11-515C16.7 RP11-593F5.1 SRD5A1P1 SSX19P
CTD-2526L21.3 RP4-775D17.1 PRDX4P1 C10orf120 CTD-2593A12.2 IGLVIV-53 RP11-589C21.1 RP11-304C12.4 OR10AK1P PPP1R1AP2 MRPS16P1 RP11-688D15.2 NOTCH2P1 MTND1P30 OR6U2P CSF2RBP1 OR1E3 OR5L2 CTD-2545G14.2 AC007064.29 RP11-535I24.2 AF238380.8 RP11-569H17.1 RP11-98P2.1 RP11-681H10.1
AP003385.2 NF1P3 RP11-1072C15.7 AC092646.1 OR4A10P SNRPEP10 AC010731.6 CTD-2335L22.6 GU182351.11 LL22NC03-48A11.14 NDUFA12P1 OR5H4P PPATP2 RP11-118E9.1 RP11-279O22.1 RP11-539D10.1 RP11-656A10.1 RP11-745K9.2 RP11-813B8.2 TRIM60P10Y TSPY25P USP9YP8 MTND3P19 RP6-43L17.1 RP11-472G23.3
RP11-12D5.6 RPL12P22 RP11-56P9.5 RP11-180I4.1 AC002314.4 MTCO2P3 MOB1AP2 RP11-501H19.2 OR51F1 NDUFA5P1 RP11-272G22.3 LL22NC03-84E4.13 OR5AR1 RP11-315O8.1 OR6K6 RP11-66B24.3 PARP1P2 AF277315.19 BUD31P1 CARS1P1 ARL2BPP7 CTD-2027G2.1 DYNLL1P5 MRPS36P3 PTMAP6
RP11-132E11.3 RP11-380I20.2 RP11-390F10.3 RP11-432L12.1 RPS26P24 AC009237.6 AP000350.7 KRTAP3-4P PIGFP3 RP11-248B24.5 TXNP7 KRTAP19-9P RP11-370P15.1 RP11-432M8.7 CTD-2298J14.1 JCHAINP1 RP11-161P17.2 NMS ABC12-47043100G14.2 ABC8-43014700C16.1 ABHD17AP7 AC005042.1 AC005626.3 AC005794.1 AC006070.12
AC006133.3 AC006160.8 AC006328.1 AC006335.10 AC006335.6 AC006366.3 AC006390.4 AC006445.1 AC006499.9 AC006989.2 AC007115.3 AC007322.1 AC007322.5 AC007322.7 AC007742.3 AC007967.2 AC007967.4 AC008622.1 AC008641.1 AC008834.2 AC009121.1 LINC03052 AC009491.2 AC009892.2 AC009947.2
